Disease: Leukemia, T-Cell
Species: Homo sapiens
Database: DisGeNET, curated associations
UMLS: C0023492
Class: Neoplastic Process

Associated genes (5):
- LMO2 (LIM domain only 2): score 0.40; CTD; 1 papers
- NOTCH1 (notch receptor 1): score 0.40; CTD; 1 papers
- STAT3 (signal transducer and activator of transcription 3): score 0.33; CTD; 1 papers
- LMO1 (LIM domain only 1): score 0.30; CTD; 2 papers
- PTPN2 (protein tyrosine phosphatase non-receptor type 2): score 0.30; CTD; 1 papers
